Organism: Macaca mulatta
Source: Gene Ontology annotations
Aspect: biological process
Evidence codes: IBA biological aspect of ancestor

Genes annotated directly (1):
- REPIN1 (replication initiator 1): involved in, IBA

Further genes annotated to more specific terms (14):
- TNFRSF11A (TNF receptor superfamily member 11a)
- AVPR1B (arginine vasopressin receptor 1B)
- ACSL5 (acyl-CoA synthetase long chain family member 5)
- TNFSF11 (TNF superfamily member 11)
- PLA2R1 (phospholipase A2 receptor 1)
- FIS1 (fission, mitochondrial 1)
- AKT2 (AKT serine/threonine kinase 2)
- EPRS1 (glutamyl-prolyl-tRNA synthetase 1)
- THBS1 (thrombospondin 1)
- SYK (spleen associated tyrosine kinase)
- AKT1 (AKT serine/threonine kinase 1)
- LOC717517 (group 10 secretory phospholipase A2)
- IRS2 (insulin receptor substrate 2)
- FABP3

GO term: regulation of fatty acid transport
Any process that modulates the frequency, rate or extent of fatty acid transport.
Identifier: GO:2000191
Parent terms: is a regulation of lipid transport; is a regulation of organic acid transport
Regulates: regulates fatty acid transport
Child terms with annotated genes: regulation of icosanoid secretion (6); regulation of long-chain fatty acid import into cell (7); negative regulation of fatty acid transport (5); positive regulation of fatty acid transport (7)
